microRNA set: SGSH
Species: Homo sapiens
Database: miEAA, NPInter mature

microRNAs (3):
- hsa-miR-30e-3p
- hsa-miR-338-3p
- hsa-miR-941
